Organism: Homo sapiens
Source: LncTarD

Positively regulated targets (1):
- PDZK1 (PDZ domain containing 1): Clear cell renal cell carcinoma, ceRNA(miR-15b), cell proliferation(-); PMID 32341409

Regulator (lncRNA or gene): PENG
